GO term: bounding membrane of organelle
Species: Canis lupus familiaris
Database: Gene Ontology annotations
Description: The lipid bilayer that forms the outer-most layer of an organelle.
Identifier: GO:0098588
Parent terms: is a organelle membrane
Child terms with annotated genes: Golgi membrane (424); vacuolar membrane (306); endosome membrane (374); transport vesicle membrane (153); Golgi-associated vesicle membrane (40); coated vesicle membrane (94); endocytic vesicle membrane (58); secretory granule membrane (52); rough endoplasmic reticulum membrane (19); smooth endoplasmic reticulum membrane (7); platelet dense tubular network membrane (2); microbody membrane (41); organelle outer membrane (185); sarcoplasmic reticulum membrane (29); cis-Golgi network membrane (8); endoplasmic reticulum-Golgi intermediate compartment membrane (27); ciliary membrane (56); pigment granule membrane (19); omegasome membrane (3)
Aspect: cellular component
Further genes annotated only to more specific terms: 1408
Evidence codes: IEA electronic annotation

Genes annotated directly: located in, IEA (24):
- APPL2 (adaptor protein, phosphotyrosine interacting with PH domain and leucine zipper 2)
- ATP6AP1 (ATPase H+ transporting accessory protein 1)
- ATP6AP1L (ATPase H+ transporting accessory protein 1 like)
- ATP6AP2 (ATPase H+ transporting accessory protein 2)
- ATP6V0C (ATPase H+ transporting V0 subunit c)
- ATP8A1 (ATPase phospholipid transporting 8A1)
- COPG2 (COPI coat complex subunit gamma 2)
- DHRS7B (dehydrogenase/reductase 7B)
- DHRS7C (dehydrogenase/reductase 7C)
- RAB11FIP3 (RAB11 family interacting protein 3)
- RAB24 (RAB24, member RAS oncogene family)
- RAB30 (RAB30, member RAS oncogene family)
- RAB44 (RAB44, member RAS oncogene family)
- RAB7A (RAB7A, member RAS oncogene family)
- RAP2A (RAP2A, member of RAS oncogene family)
- RAP2B (RAP2B, member of RAS oncogene family)
- RAP2C (RAP2C, member of RAS oncogene family)
- SPPL2A (signal peptide peptidase like 2A)
- STX5 (syntaxin 5)
- TECPR1 (tectonin beta-propeller repeat containing 1)
- TYRP1 (tyrosinase related protein 1)
- VAMP4 (vesicle associated membrane protein 4)
- VTI1A (vesicle transport through interaction with t-SNAREs 1A)
- WNT3 (Wnt family member 3)
